GO term: GATOR2 complex
Species: Rattus norvegicus
Database: Gene Ontology annotations
Description: A multiprotein subcomplex of the GATOR complex that regulates TORC1 signaling by interacting with the Rag GTPase. In human, this complex consists of WDR24, WDR59, MIOS, SEH1L, and SEC13. In S. cerevisiae, this complex is referred to as SEACAT and contains the Sea2p, Sea3p, Sea4p, Seh1p, Sec13p proteins.
Identifier: GO:0061700
Synonyms: SEACAT complex
Parent terms: is a protein-containing complex; part of Seh1-associated complex
Aspect: cellular component
Evidence codes: IBA biological aspect of ancestor; IEA electronic annotation; ISO sequence orthology; ISS sequence or structural similarity

Genes annotated directly (7):
- Sesn3 (sestrin 3): part of, ISO
- Castor2 (cytosolic arginine sensor for mTORC1 subunit 2): part of, ISO
- Wdr24 (WD repeat domain 24): part of, IBA; ISO
- Szt2 (SZT2 subunit of KICSTOR complex): colocalizes with, IEA | part of, ISO
- Sec13 (SEC13, nuclear pore and COPII component): part of, ISS; ISO
- Castor1 (cytosolic arginine sensor for mTORC1 subunit 1): colocalizes with, ISS; IEA | part of, ISO
- Sesn1 (sestrin 1): colocalizes with, IEA | part of, ISO

Genes annotated directly: part of, IEA; ISO (4):
- Mios (meiosis regulator for oocyte development)
- Seh1l (SEH1-like nucleoporin)
- Sesn2 (sestrin 2)
- Wdr59 (WD repeat domain 59)
